positive regulation of synapse structural plasticity (GO:0051835)
Mus musculus, miEAA, GO Annotations indirect mature

microRNAs (13):
mmu-miR-301b-3p, mmu-miR-330-5p, mmu-miR-5101, mmu-miR-758-3p, mmu-miR-124-3p, mmu-miR-509-3p, mmu-miR-374b-5p, mmu-miR-3101-5p, mmu-miR-1a-3p, mmu-miR-133a-3p, mmu-miR-17-5p, mmu-miR-568, mmu-miR-340-5p
